# axon guidance

Organism: Caenorhabditis elegans
Source: Gene Ontology annotations
Aspect: biological process
Evidence codes: IBA biological aspect of ancestor; IEA electronic annotation; IGI genetic interaction; IMP mutant phenotype

The chemotaxis process that directs the migration of an axon growth cone to a specific target site in response to a combination of attractive and repulsive cues.

Genes annotated directly (31):
- ast-1 (Transcription factor ast-1): involved in, IMP (occurs in AVG) PMID:16584723
- axl-1 (Axin-like protein 1): involved in, IMP PMID:17601533
- cam-1 (Tyrosine-protein kinase receptor cam-1): involved in, IMP PMID:10476968
- cdh-4 (Cadherin-4): involved in, IMP PMID:17213328; IEA
- ceh-17 (Homeobox protein ceh-17): involved in, IMP PMID:10887091
- cle-1 (Collagen alpha-1(XVIII) chain;Endostatin domain-containing protein;Fibronectin type-III domain-containing protein): involved in, IMP PMID:11257122
- col-99 (Cuticle collagen 99;Putative cuticle collagen 99): involved in, IMP PMID:29550247
- crml-1 (CARMIL pleckstrin homology domain-containing protein): involved in, IGI with sax-3 PMID:19244282
- egl-46 (Transcription factor egl-46): involved in, IMP PMID:11274062
- fax-1 (Nuclear hormone receptor family member fax-1): involved in, IMP PMID:10648229; IMP PMID:9216999
- fln-1 (Calponin-homology (CH) domain-containing protein;FiLamiN (actin binding protein) homolog): involved in, IGI with unc-33 PMID:25358863; IMP PMID:25358863
- mab-20 (Semaphorin-2A): involved in, IMP PMID:10648234; IBA
- pink-1 (Serine/threonine-protein kinase pink-1, mitochondrial): involved in, IMP PMID:19251702
- pry-1 (Axin-like protein pry-1): involved in, IMP PMID:17213328
- pxn-2 (Peroxidasin homolog pxn-2): involved in, IMP PMID:20876652
- sad-1 (Serine/threonine kinase SAD-1): involved in, IMP PMID:11182085
- sop-2 (Polycomb protein sop-2;SAM domain-containing protein): involved in, IMP PMID:17215367
- sor-3 (Sop-2-related protein 3): involved in, IMP PMID:17215367
- ten-1 (EGF-like domain-containing protein;Teneurin-1;Tox-GHH domain-containing protein): involved in, IMP PMID:15936327; IBA
- unc-3 (Transcription factor unc-3): involved in, IMP PMID:9216999
- unc-30 (Homeobox domain-containing protein;Homeobox protein unc-30): involved in, IMP PMID:9216999
- unc-33 (Amidohydrolase-related domain-containing protein;Protein unc-33): involved in, IGI with fln-1 PMID:25358863; IMP PMID:25358863
- unc-39 (Homeobox protein unc-39): involved in, IMP PMID:15282156
- unc-42 (Homeobox protein unc-42): involved in, IMP PMID:34165428; IMP PMID:9216999
- unc-51 (Serine/threonine-protein kinase unc-51): involved in, IMP PMID:7958904
- unc-53 (Adapter protein unc-53;Calponin-homology (CH) domain-containing protein): involved in, IMP PMID:12091307
- unc-6 (Netrin unc-6): involved in, IMP PMID:20627077
- vab-1 (Ephrin receptor 1): involved in, IMP PMID:10409513
- vab-8 (Kinesin-like protein vab-8): involved in, IMP PMID:8625818
- zag-1 (Zinc finger E-box-binding homeobox protein zag-1): involved in, IMP PMID:12835394; IEA
- zfr-1 (DZF domain-containing protein): acts upstream of or within positive effect, IMP PMID:25476027

Genes annotated directly: involved in, IBA (30):
- zig-1 (Zwei Ig domain protein zig-1)
- slt-1 (Slit homolog 1 protein)
- M04G7.2 (Protein-tyrosine phosphatase;Tyrosine-protein phosphatase)
- ncam-1 (NCAM (neural cell adhesion molecule) homolog)
- efn-2 (Ephrin RBD domain-containing protein)
- efn-4 (Ephrin-4)
- sax-3 (Protein sax-3)
- dgn-1 (Dystroglycan 1)
- epi-1 (Laminin-like protein epi-1)
- dep-1 (Receptor-type tyrosine-protein phosphatase dep-1)
- unc-40 (Netrin receptor unc-40)
- gex-2 (Cytoplasmic FMR1-interacting protein homolog)
- lam-2 (Laminin-like protein lam-2)
- cdka-1 (Cyclin-dependent kinase 5 activator 1)
- zig-11 (Ig-like domain-containing protein)
- bug-1 (EGF-like domain-containing protein)
- C34F6.10 (Fibronectin type-III domain-containing protein)
- madd-2 (E3 ubiquitin-protein ligase TRIM9)
- lam-1 (Laminin subunit beta-1)
- R06F6.8 (Guanine nucleotide exchange factor subunit R06F6.8)
- dgn-2 (Peptidase S72 domain-containing protein)
- zig-3 (Zwei Ig domain protein zig-3)
- rig-3 (Neuronal immunoglobulin domain-containing protein rig-3)
- sut-6 (FHA domain-containing protein)
- smp-1 (Sema domain-containing protein;Semaphorin-1A)
- rpm-1 (E3 ubiquitin-protein ligase rpm-1)
- smp-2 (Sema domain-containing protein)
- rig-6 (Contactin rig-6)
- efn-3 (Ephrin RBD domain-containing protein)
- ZK616.65 (Protein-tyrosine phosphatase)

Genes annotated directly: involved in, IEA (5):
- cdh-1 (Cadherin domain-containing protein)
- fmi-1 (Cadherin EGF LAG seven-pass G-type receptor fmi-1)
- pak-1 (Serine/threonine-protein kinase pak-1)
- src-1 (Tyrosine protein-kinase src-1)
- wrk-1 (Ig-like domain-containing protein)

Further genes annotated to more specific terms (36):
- C33F10.8 (Tyrosine-protein phosphatase domain-containing protein)
- ced-10 (Ras-related protein ced-10)
- clec-38 (C-type lectin domain-containing protein 38)
- cwn-2 (Protein Wnt-2)
- ddr-1 (Discoidin domain-containing receptor A)
- ddr-2 (Discoidin domain-containing receptor tyrosine kinase B)
- enu-3.1 (ENhancer of Uncoordination)
- enu-3.2 (ENhancer of Uncoordination)
- enu-3.3 (ENhancer of Uncoordination)
- enu-3.5 (ENhancer of Uncoordination)
- enu-3.6 (ENhancer of Uncoordination)
- F20H11.4 (Protein-tyrosine phosphatase)
- lrk-1 (Leucine-rich repeat serine/threonine-protein kinase 1)
- madd-4 (Protein madd-4)
- mau-2 (Maternal uncoordinated protein 2)
- max-2 (Serine/threonine-protein kinase max-2;non-specific serine/threonine protein kinase)
- mig-15 (Serine/threonine-protein kinase mig-15)
- mig-2 (Ras-related C3 botulinum toxin substrate 1;Signal recognition particle protein)
- nid-1 (Nidogen)
- plx-2 (Plexin-2)
- ptp-3 (Tyrosine-protein phosphatase Lar-like;protein-tyrosine-phosphatase)
- rac-2 (Ras-related protein rac-2)
- rack-1 (Small ribosomal subunit protein RACK1)
- rin-1 (Protein kinase domain-containing protein;Protein sprint;Rab-GAP TBC domain-containing protein;SH2 domain-containing protein;TLDc domain-containing protein;VPS9 domain-containing protein)
- seu-1 (Protein seu-1)
- spon-1 (Spondin-1)
- T28F4.3 (Protein-tyrosine phosphatase)
- unc-129 (BMP-like protein unc-129)
- unc-130 (Forkhead box protein unc-130)
- unc-44 (AO66 ankyrin;Ankyrin-2;Trans-sialidase;UNC-44;ZU5 domain-containing protein)
- unc-5 (Netrin receptor unc-5)
- wve-1 (WH2 domain-containing protein;Wiskott-Aldrich syndrome protein family member)
- Y39A3A.4 (Tyrosine-protein phosphatase domain-containing protein)
- Y48G9A.9 (Protein-tyrosine phosphatase)
- Y71G12B.31 (Protein-tyrosine phosphatase;Tyrosine-protein phosphatase)
- Y71H2AM.12 (Ras-related protein Rab-18)

Identifier: GO:0007411
Synonyms: axon pathfinding
Parent terms: is a neuron projection guidance; part of axonogenesis
Child terms with annotated genes: motor neuron axon guidance (28); axon choice point recognition (3); dorsal/ventral axon guidance (21); anterior/posterior axon guidance (3); axon extension involved in axon guidance (12); chemorepulsion of axon (6); commissural neuron axon guidance (2); sensory neuron axon guidance (7); interneuron axon guidance (4)
